metallo-sulfur cluster assembly (GO:0031163)
Caenorhabditis elegans, WormEnrichr library Coexpression Predicted GO Biological Process 2018

Set type: genes predicted for the term from their co-expression with genes already linked to it

Genes (144):
lsm-1, snu-13, pfd-1, cfap-20, F45G2.9, pmlr-1, rsp-4, rpb-7, arv-1, kbp-1, ndx-4, ubc-9, blos-1, apc-11, cfim-1, utp-11, mif-3, hsb-1, arch-1, rpb-9, rbx-1, crls-1, thk-1, Y39B6A.3, lsm-6,
R08D7.5, F22B5.10, taf-10, trpp-3, idi-1, cyn-12, bud-31, emc-6, cks-1, popl-4, C47G2.3, dad-1, F54E7.9, gtf-2H3, rfc-3, snr-3, prp-18, psf-2, mrpl-23, pen-2, sftb-6, asg-1, exos-3, C11D2.7, blos-4,
rpc-25, dscc-1, tsen-2, lmtr-2, snr-6, psf-1, lin-37, dpy-30, arl-5, blos-2, snr-5, mdt-10, pbs-4, rnp-4, C01A2.4, ssup-72, taf-13, isy-1, T03F1.12, lpd-8, F26D11.1, lcmt-1, repo-1, hmg-5, F44E2.6,
Y57E12AL.6, W09G3.8, mutd-1, djr-1.1, tin-10, bir-1, nxt-1, snr-4, ubc-16, rfk-1, cni-1, rnp-2, psmd-9, Y57G11C.33, mdt-20, C48B6.2, snrp-3, trpp-4, mrps-21, fndc-1, F49C12.11, mxl-1, immp-1, josd-1, spcs-2,
snpn-1, coq-4, rnp-3, lsm-3, cpsf-4, rnf-5, let-49, nstp-1, mals-1, arx-7, tin-13, gfl-1, tin-9.1, cdk-7, mag-1, mrg-1, rei-1, dlc-1, ccnk-1, mrpl-13, memb-1, C49H3.4, ubh-2, C43E11.9, kbp-2,
cyn-10, phip-1, popl-7, lin-52, lsm-4, memb-2, dnc-2, emg-1, dhfr-1, mrps-18A, aos-1, T13F2.2, dnj-21, F25G6.8, exos-7, npp-18, trpp-5, vps-28, F25H9.7
